embryonic esophageal muscle cell
Drosophila melanogaster, Alliance of Genome Resources curated wild-type expression

Muscle cell of a muscle of the embryonic esophagus.

Identifier: FBbt:00005655
Parent terms: is a embryonic visceral muscle cell; is a foregut muscle cell; part of embryonic esophagus

Genes expressed here (1):
- twi (twist): (embryonic stage 17, in situ reporter) PMID:26053861; (embryonic stage 13, in situ reporter) PMID:26053861; 3 more
